Organism: Homo sapiens
Source: Enrichr library COMPARTMENTS Curated 2025
Set type: proteins located in a subcellular compartment
Resource: https://compartments.jensenlab.org/Search

Genes (9):
- BMAL1 (basic helix-loop-helix ARNT like 1)
- CLOCK (clock circadian regulator)
- DDX25 (DEAD-box helicase 25)
- PIWIL1 (piwi like RNA-mediated gene silencing 1)
- PIWIL2 (piwi like RNA-mediated gene silencing 2)
- SMG1 (SMG1 nonsense mediated mRNA decay associated PI3K related kinase)
- TDRD5 (tudor domain containing 5)
- TDRD6 (tudor domain containing 6)
- TDRD7 (tudor domain containing 7)

Gene set: CHROMATOID BODY
